Transcription factor: YBX1 (Y-box binding protein 1)
Species: Homo sapiens
Database: ChEA3 tissue library, fibroblast
Content: genes co-expressed with the factor in samples of this tissue

Co-expressed genes (300):
HNRNPUL1, KHSRP, CALM3, SENP3, SSRP1, U2AF2, CHD4, MTOR, AP3D1, SERBP1, HNRNPL, CLUH, ILF3, HNRNPK, DDX54, CHD8, TCF20, BAG6, DHX9, HDGF, FBXL19, NUCLEOLIN, UBQLN1, GATAD2A, SF3B2,
RABL6, GLYR1, SNRNP200, DDX23, PSMD3, STRN4, RNF40, CDK16, SF3A1, EIF4G1, EIF4H, GTF3C1, CBX1, KDM5C, ANP32A, MARK2, MFN2, EEF2, ARF3, SMARCD1, PELP1, AP1B1, MAZ, GTPBP1, ZNF609,
SF3B3, GNB1, FKBP4, YWHAG, HIRA, PRRC2A, MTA2, TRIM28, UBTF, XPO7, BRSK1, WDR82, CCAR2, PRPF19, PPM1G, CARM1, HNRNPAB, PRPF8, SBF1, CPSF7, GNAS, MCM4, SRRT, AP2B1, REXO1,
SMARCA4, PES1, NONO, SMG5, NACC1, HNRNPM, GOLGA2P7, KDM1A, ZNF777, PIP4K2B, CKAP5, PAFAH1B1, HNRNPU, SF1, FOXK2, STRN, BAHD1, RAB35, SUGP2, RBM12, ATXN7L3, DTX3, GRK2, QSOX2, BLTP2,
DGKZ, HNRNPD, RAD23B, LONP1, PTBP1, UBA1, NEURL4, TCF3, SCRIB, CDC42BPB, EHMT2, TAOK2, STIP1, HTT, MTA1, SPINDOC, PTPN11, LSM14B, NELFB, SPTAN1, MAPKAP1, SCAMP5, CAD, NUP205, DDX24,
NOP9, LMNB2, ACIN1, JPT2, PABPN1, FKBP8, PLCG1, KHDRBS1, ABHD17A, MDC1, DCAF15, FZR1, SART1, WRNIP1, MED24, SUPT5H, HCFC1, PITPNM1, NSD1, ADGRL1, THOP1, CRKL, XPO1, NAP1L2, POLD1,
UBR5, LARP1, NUP153, SUPT16H, PBX2, RALY, LMTK3, SEPTIN3, SMCR8, FBL, KIFC1, GSK3A, HNRNPA3, LRBA, IRF2BP1, CSDE1, HUWE1, MCM5, DHX30, WBP11, ITPK1, RPL11, AKAP8L, CNOT1, UPF1,
TTLL12, INCENP, DHX38, CDK12, IPO9, NUP188, LLGL1, KIF1B, KPNB1, ASPNAT, VCP, RPS6KA1, PEG10, MLEC, CASC3, CLPB, SNRNP70, FAM171A2, CDCA5, USP5, UBN1, DDX17, ZNF787, RECQL4, NUCKS1,
SCRN1, AFDN, RRP1B, MPP2, POLR1A, TCOF1, RRAGD, PA2G4, LRRC59, NUP98, ARHGAP39, PPP5C, PKN1, FBRSL1, KIF5C, DHX37, ZNF646, HSPA9, DIDO1, LMNB1, PRRC2B, ANAPC1, MPRIP, XPO5, SFPQ,
PPP1R9B, CMTR1, ADAM22, UBE3C, VARS1, TRAF7, PAQR4, GDI1, PIP5K1A, CHTF8, PACSIN2, PRKDC, XPR1, CERS6, DYNC1H1, SIN3B, USF2, E2F1, KIF1A, EIF3A, MATR3, DNMT1, TRAPPC10, NSMF, XPO6,
NSD2, NCAPD2, IPO7, PRMT1, ADD1, LAPTM4B, ATP1A1, ZC3H18, PPP1R14B, CTB-50L17.10, RBM10, DYNLL2, ETF1, REPS1, RNF220, ABCF1, PODXL2, HNRNPC, SYMPK, ATAD3A, TACC3, CAPRIN1, DIAPH1, PPFIA3, ZNF598,
RPL6, GBF1, SUPT6H, MAPK8IP1, PLCB3, ACTN4, SRRM2, MCM2, CDC6, PTPA, RELL2, MYBL2, CADM4, DVL1, TNPO2, CHAF1A, FXR2, SPTBN1, SAMD1, SLAIN1, RCC2, GTF2F1, GANAB, NEMP1, ZDHHC18
